GO term: 5'-3' DNA helicase activity
Species: Aspergillus nidulans FGSC A4
Database: Gene Ontology annotations
Description: Unwinding a DNA helix in the 5' to 3' direction, driven by ATP hydrolysis.
Identifier: GO:0043139
Synonyms: 5' to 3' DNA helicase activity; ATP-dependent 5' to 3' DNA helicase activity; ATP-dependent 5'-3' DNA helicase activity
Parent terms: is a DNA helicase activity
Aspect: molecular function
Evidence codes: IBA biological aspect of ancestor; IEA electronic annotation

Genes annotated directly (2):
- pif1: enables, IBA; IEA
- ANIA_07652 (putative DNA helicase): enables, IBA

Genes annotated directly: enables, IEA (7):
rvb1, ANIA_09436, ANIA_00646, chl1, rvb2, ANIA_03653, ANIA_05278
